# auditory receptor cell morphogenesis

Organism: Rattus norvegicus
Source: Gene Ontology annotations
Aspect: biological process
Evidence codes: ISO sequence orthology

Any process that alters the size or shape of an auditory receptor cell.

Genes annotated directly: acts upstream of or within, ISO (5):
- Rac1 (Rac family small GTPase 1)
- Wdpcp (WD repeat containing planar cell polarity effector)
- Slitrk6 (SLIT and NTRK-like family, member 6)
- Mir96 (microRNA 96)
- Scrib (scribble planar cell polarity protein)

Further genes annotated to more specific terms (24):
- Ankrd24 (ankyrin repeat domain 24)
- Atp2b2 (ATPase plasma membrane Ca2+ transporting 2)
- Cdh23 (cadherin-related 23)
- Clic5 (CLIC family member 5)
- Clrn1 (clarin 1)
- Clrn2 (clarin 2)
- Grxcr1 (glutaredoxin and cysteine rich domain containing 1)
- Grxcr2 (glutaredoxin and cysteine rich domain containing 2)
- Lhfpl5 (LHFPL tetraspan subfamily member 5)
- Myo3a (myosin IIIA)
- Myo3b (myosin IIIB)
- Myo7a (myosin VIIA)
- Nherf1 (NHERF family PDZ scaffold protein 1)
- Pcdh15 (protocadherin related 15)
- Pdzd7 (PDZ domain containing 7)
- Pls1 (plastin 1)
- Rest (RE1-silencing transcription factor)
- Ripor2 (RHO family interacting cell polarization regulator 2)
- Sod1 (superoxide dismutase 1)
- Strc (stereocilin)
- Tecta (tectorin alpha)
- Tprn (taperin)
- Triobp (TRIO and F-actin binding protein)
- Whrn (whirlin)

Identifier: GO:0002093
Parent terms: is a embryonic morphogenesis; is a cell morphogenesis involved in neuron differentiation; part of inner ear morphogenesis; part of auditory receptor cell development
Child terms with annotated genes: auditory receptor cell stereocilium organization (25)
